# HYDRAZINECARBOXAMIDE

Organism: Homo sapiens
Source: Probes & Drugs

Targets (9):
- CHRM1 (cholinergic receptor muscarinic 1): biochemical pActivity 4.9
- CYP1A2 (cytochrome P450 family 1 subfamily A member 2): biochemical pActivity 4.4
- LMNA (lamin A/C): biochemical pActivity 5.25
- MAOA (monoamine oxidase A): biochemical pActivity 5.17
- MAOB (monoamine oxidase B): biochemical pActivity 5.17
- NFKB1 (nuclear factor kappa B subunit 1): biochemical pActivity 5.0
- NFO: biochemical pActivity 5.35
- THPO (thrombopoietin): biochemical pActivity 6.9
- TSHR (thyroid stimulating hormone receptor): biochemical pActivity 5.4
